FERRE
Homo sapiens, LncTarD

Positively regulated targets (1):
- EZH2 (enhancer of zeste 2 polycomb repressive complex 2 subunit): Breast cancer, ceRNA(miR-19a-5p), cell proliferation(+);cell migration(+);cell invasion(+); PMID 33215433
